TBX1 (T-box transcription factor 1)
Homo sapiens, ChEA3 tissue library, brain

Content: genes co-expressed with the factor in samples of this tissue

Co-expressed genes (300):
GPRASP3P1, TCP10L3, INSL6, RP11-456P18.2, CNOT7, EXPH5, CTD-2007H13.1, CTD-2343P13.1, PSMA2P1, AC126544.4, UGT2A1, TMLHE, MS4A12, CTRB2, KCTD9, SAMD11P1, HNRNPDL, TCP11L1, CLDN23, CFP, AC092170.1, C19orf67, CTC-563A5.4, IL32, AC079767.3,
CH17-39B16.5, CYP4F24P, SNX3P1X, CTD-2576D5.3, FZD8, NHLH2, PGBD1, VENTXP3, WDR26, UTP20, C19orf48P, GABARAPL3, ZNF569, INTS6L, LRRC39, RP11-82H13.2, CHD9, SSR1, ITGA2, NIN, ADAMTSL5, MRNIP, SRRM1, RP11-357G3.2, MTND6P33,
RP11-265D19.7, RP11-3B12.4, FP325331.1, MTND5P33, SCUBE3, NAB1, TMC5, RP11-182E14.1, RP11-368M16.10, KRTAP5-11, RPL7P28, AC008268.2, FAM231B, CLEC4E, TMEM107, BNIP5, SCAND3, SLC35F2, RP4-654H19.2, RP1-154J13.2, RP11-242D8.3, IL17RC, TBCCD1, DHRS3, OR51J1,
AL022344.2, ADGRE3, MIS12, RP13-228J13.5, PRR5L, TPTE2P2, ABCB5, KLF4, RP11-304C16.2, LIPG, CTD-2522E6.4, ASB13, RPF2P2, ZNF33CP, GNG5P3, HHEX, HNRNPK, SLFN13, SNTN, RP11-339B21.8, RAPSN, TSPY14P, CCDC200, SNHG32, RP11-52B19.1,
RBM41, RP11-548K12.13, DUX4L45, RP5-1107A17.2, RP4-560B9.4, OR4F7P, PUM2, LOXL4, AC144838.3, CDY10P, ALPK1, IGKV1D-17, VWA2, ARL10, RP11-629B11.4, H2BC21, ADPRS, HMGN1P4, MS4A4E, SLC22A9, SKIL, TNS4, MTND4P29, COX5BP8, RP11-563H6.1,
KCNH8, OR52L2P, BLK, RP11-157F24.1, KCNJ14, KAZALD1, STAG3L1, PALD1, SEMA3F, RP11-740N7.4, AC099799.1, S100A4, RHOXF2, AL023875.1, B3GNTL1P1, ZNF532, ZNF747, ART3, AC254952.1, ARHGAP29, RSAD1, RP11-434D2.10, TWIST1, RP11-183C12.1, TNFSF10,
TAS2R46, CSKMT, ADNP, NEUROG2, RP11-187C18.4, RNF5, CTC-224D3.1, HMGN2P27, RP11-986G18.3, RAVER1, GLT8D2, SIRPB1, PON3, SMC3, PEAR1, ZNF662, AKAP13, H1-0, AJUBA, RP11-481H12.1, ASB18, MRPS21P7, RP11-480D4.4, CHKB, KLF5,
SLFN12L, QARS, RP11-415I12.1, AC093166.3, GOLGA6L22, RP11-814E24.3, RP11-368J21.3, RP11-21G15.1, SUMF1, CSRNP1, ZSWIM5P3, RP4-559A3.7, ALOX15B, EHHADH, MAK, SIX2, SERPINE3, MTCO1P45, AC109486.1, MEIS3P1, SKAP1, PKP1, ADAMTS6, FBN2, PRPH2,
MN1, HM190170.1, RP11-726G1.1, KDM2B, H2BC7, DDX53, LDHC, RSPRY1, EFCAB3, SLFNL1, CSF3R, SH3BP2, CPSF1, IHH, CALHM3, RP11-271K11.5, SETP5, CDH11, LDHAP4, NPM1P49, CFAP69, CABP4, CS, USP9YP5, ARMCX6,
PIH1D1, FAM187B2P, MSANTD1, CYP2W1, AC013410.2, EFHC1, GSDMD, OXGR1, ADCY9, ZSCAN23, CPSF3, GSE1, REC8, GAB3, ABCB7, SPACA3, S100A7A, SLC44A3-AS1, MISP, ABHD12B, IFI27, IL7R, ZNF174, RPS12P20, COX7A2P2,
PDCD4, COL2A1, AGAP9, SCART1, DNAJB13, SEC14L3, TMEM238, SLC7A9, CPED1, TEX55, DMPK, ARL14EPL, DMRTA2, ACTG1P9, ZMYM4, AGO2, TTC21A, RFX4, EPHA1, CTD-2206G10.2, IGKJ1, SPTLC1, ADGRF1, LONRF2P1, KMT2E,
RASEF, TTL, OR5F2P, FBXW2, CNOT2, SRFBP1, TAF1, ZSCAN5A, RWDD2B, ZNF266, PCCB, IGHVIII-13-1, DOCK8-AS1, MRLN, CUBNP2, TMSB4XP8, POU2AF1, FTLP15, CTNND1, SH2D3A, RP11-346J10.3, NECTIN4, OR5B17, PFDN1, KCNE4
